Pathway: Downstream signaling in naive CD8+ T cells
Species: Rattus norvegicus
Database: NCI-Nature Pathway Interaction Database, Enrichment Map gene sets
Note: members projected from human orthologs

Genes (44):
- Cd3g (CD3 gamma subunit of T-cell receptor complex)
- Il2 (interleukin 2)
- Hras (HRas proto-oncogene, GTPase)
- Tnf (tumor necrosis factor)
- Ifng (interferon gamma)
- Mapk1 (mitogen activated protein kinase 1)
- Stat4 (signal transducer and activator of transcription 4)
- Il2rg (interleukin 2 receptor subunit gamma)
- Prkcq (protein kinase C, theta)
- Ifna1l1 (interferon, alpha 1 like 1)
- Prkcb (protein kinase C, beta)
- Nfatc3 (nuclear factor of activated T-cells 3)
- Faslg (Fas ligand)
- Mapk8 (mitogen-activated protein kinase 8)
- Map2k1 (mitogen activated protein kinase kinase 1)
- Mapk9 (mitogen-activated protein kinase 9)
- Mapk3 (mitogen activated protein kinase 3)
- Map2k2 (mitogen activated protein kinase kinase 2)
- Kras (KRAS proto-oncogene, GTPase)
- Cd8a (CD8 subunit alpha)
- Elk1 (ETS transcription factor ELK1)
- B2m (beta-2 microglobulin)
- Prkce (protein kinase C, epsilon)
- Prf1 (perforin 1)
- Junb (JunB proto-oncogene, AP-1 transcription factor subunit)
- Il2ra (interleukin 2 receptor subunit alpha)
- Egr4 (early growth response 4)
- Tnfrsf4 (TNF receptor superfamily member 4)
- Cd3e (CD3 epsilon subunit of T-cell receptor complex)
- Ptpn7 (protein tyrosine phosphatase, non-receptor type 7)
- Jun (Jun proto-oncogene, AP-1 transcription factor subunit)
- Nras (NRAS proto-oncogene, GTPase)
- Cd8b (CD8 subunit beta)
- Fos (Fos proto-oncogene, AP-1 transcription factor subunit)
- Cd247 (Cd247 molecule)
- Tnfrsf9 (TNF receptor superfamily member 9)
- Ifnar1 (interferon alpha and beta receptor subunit 1)
- Cd3d (CD3 delta subunit of T-cell receptor complex)
- Fosl1 (FOS like 1, AP-1 transcription factor subunit)
- Egr1 (early growth response 1)
- Prkca (protein kinase C, alpha)
- Braf (B-Raf proto-oncogene, serine/threonine kinase)
- Raf1 (Raf-1 proto-oncogene, serine/threonine kinase)
- Eomes (eomesodermin)
